Cell type: Pan-reactive astrocyte, Entorhinal cortex
Species: Homo sapiens
Database: CellMarker 2.0
Papers: Molecular characterization of selectively vulnerable neurons in Alzheimer's disease. Nature neuroscience 2021 (PMID 33432193)
Tissue: Entorhinal cortex
Condition: normal

Marker genes (2):
- CD44 (CD44 molecule (IN blood group)): experiment (PMID 33432193)
- HSPB1 (heat shock protein family B (small) member 1): experiment (PMID 33432193)
